# dol-P-Man:GlcN-acyl-PI alpha-1,4-mannosyltransferase activity

Organism: Danio rerio
Source: Gene Ontology annotations
Aspect: molecular function
Evidence codes: IEA electronic annotation; ISS sequence or structural similarity

Catalysis of the reaction: a 2-acyl-6-alpha-D-glucosaminyl-1-(1-radyl,2-acyl-sn-glycero-3-phospho)-1D-myo-inositol + a di-trans,poly-cis-dolichyl beta-D-mannosyl phosphate = a 2-acyl-6-(alpha-D-mannosyl-(1->4)-alpha-D-glucosaminyl)-1-(1-radyl,2-acyl-sn-glycero-3-phospho)-1D-myo-inositol + a di-trans,poly-cis-dolichyl phosphate + H+.

Genes annotated directly (1):
- pigm (phosphatidylinositol glycan anchor biosynthesis, class M): enables, ISS; IEA

Identifier: GO:0180041
Synonyms: glycosylphosphatidylinositol-mannosyltransferase I activity; GPI-MT-I activity
Parent terms: is a GPI mannosyltransferase activity; is a alpha-1,4-mannosyltransferase activity
